somatostatin
Homo sapiens, Harmonizome dataset GeneRIF Biological Term Annotations

Set type: biological term
Association: gene-biological term associations from literature-supported statements describing functions of genes
Measurement: association by literature curation

Genes (45):
AFP, AIP, APP, ARRB1, ARRB2, BAX, CASP3, CASP8, CORT, DRD2, ERBB2, ESRP1, FAS, FASLG, GAL, GAST, GH1, GHRL, GIPR, GLP1R, GNAS, GOPC, GRK2, IGF1, MAPT,
MIR361, MPDZ, NAMPT, NPY, OR51E1, PDGFA, PDZK1, PLCB3, PPP1CB, PTPRJ, SLC16A1, SST, SSTR1, SSTR2, SSTR3, SSTR4, SSTR5, TAC1, TOP2A, VEGFA
